Organism: Homo sapiens
Source: Probes & Drugs

Targets (8):
- CRHBP (corticotropin releasing hormone binding protein): biochemical pActivity 5.27
- NPSR1 (neuropeptide S receptor 1): biochemical pActivity 5.0
- ALDH1A1 (aldehyde dehydrogenase 1 family member A1): biochemical pActivity 4.4
- CYP2C9 (cytochrome P450 family 2 subfamily C member 9): biochemical pActivity 4.5
- RORC (RAR related orphan receptor C): biochemical pActivity 5.0
- LAP (Laryngeal adductor paralysis): biochemical pActivity 4.96
- FFP: biochemical pActivity 4.1
- CRHR2 (corticotropin releasing hormone receptor 2): biochemical pActivity 5.27

Compound: WAY-324747
